Transcription factor: CTCFL (CCCTC-binding factor like) (part 3 of 7)
Species: Homo sapiens
Database: UniBind robust binding sites
Method: ChIP-seq peaks with a well-placed motif match, within 1000 bases of a transcription start site; from most of the collection's experiments

Genes with a site, most supported first, continued:
ENSG00000286001, AHRR, EXOC3, BRD9, TRIP13, TERT, LPCAT1, ENSG00000288549, MRPL36, NDUFS6, ENSG00000249116, ENSG00000259603, TENT4A, LINC02236, DAP, DAP-DT, DNAH5, TRIO, ANKH, ENSG00000272057, H3P20, ENSG00000248337, H3Y1, GUSBP1, AC008825.1,
ENSG00000259786, ENSG00000270495, C5orf22, DROSHA, PDZD2, GOLPH3, ENSG00000272086, SUB1, NPR3, LOC124900637, AMACR, ENSG00000289791, RAD1, BRIX1, SPEF2, NADK2, NIPBL, NIPBL-DT, LIFR, LIFR-AS1, RICTOR, ENSG00000289196, DAB2, ENSG00000289699, TTC33,
PRKAA1, ENSG00000288911, RIMOC1, FBXO4, ENSG00000249266, PRELID3BP5, ANXA2R, ANXA2R-AS1, ZBTB35, TMEM267, AC114956.3, PAIP1, ENSG00000287540, ARL15, ENSG00000288957, SNX18, MCIDAS, CCNO, CCNO-DT, MTREX, DHX29, AC008914.1, IL6ST, IL6ST-DT, MAP3K1,
PLK2, DEPDC1B, ENSG00000287434, ELOVL7, AC093248.1, SLC30A5, CCNB1, AC010273.2, ENSG00000285804, MRPS27, FCHO2, ENSG00000272081, FOXD1, ENSG00000251604, ANKRD31, HMGCR, AC008897.2, IQGAP2, F2R, ENSG00000225407, WDR41, ARSB, JMY, HOMER1, THBS4-AS1,
ZFYVE16, ENSG00000289317, SSBP2, ENSG00000250705, POLR3G, MBLAC2, LYSMD3, NR2F1-AS1, MCTP1, RFESD, RHOBTB3, AC008840.1, ELL2, AC104123.1, ERAP1, LNPEP, AC009126.1, RGMB, SLCO4C1, MACIR, FBXL17, ENSG00000286503, MAN2A1, TSLP, ENSG00000224032,
SNORA13, EPB41L4A-DT, APC, REEP5, TICAM2, ENSG00000249249, TMED7, TMED7-TICAM2, ATG12, AP3S1, DTWD2, TNFAIP8, PRR16, LOX, ENSG00000249996, CSNK1G3, ENSG00000288766, PHAX, LMNB1, LMNB1-DT, MARCHF3, SLC12A2, SLC12A2-DT, ISOC1, HINT1,
CDC42SE2, FNIP1, ENSG00000273217, ENSG00000279584, ACSL6, ENSG00000231585, ENSG00000281938, P4HA2, SLC22A5, MIR3936HG, ENSG00000197536, ENSG00000283782, IRF1, SHROOM1, AFF4, AFF4-DT, HSPA4, ENSG00000279691, AC113410.4, TCF7, SKP1, PPP2CA, MIR3661, ENSG00000270177, ENSG00000272772,
CDKL3, UBE2B, ENSG00000273345, JADE2, SAR1B, DDX46, PCBD2, ENSG00000279799, SLC25A48, SPOCK1, PKD2L2, ENSG00000250159, RNU6-1148P, KDM3B, ENSG00000289267, EGR1, ETF1, ENSG00000289155, MATR3, PROB1, STING1, UBE2D2, CXXC5, CXXC5-AS1, AC008667.1,
AC008667.3, AC008667.4, NRG2, PURA, LOC124900193, HBEGF, TMCO6, PCDHA5, PCDHA11, PCDHAC1, PCDHB9, PCDHB10, TAF7, ENSG00000288095, DIAPH1, DIAPH1-AS1, ENSG00000228737, RELL2, FCHSD1, PCDH1, RNF14, GNPDA1, SPRY4, LINC01844, NR3C1,
TCERG1, DPYSL3, ABLIM3, AFAP1L1, ENSG00000253865, MIR145, PPARGC1B, HMGXB3, TIGD6, ARSI, RPS14, ENSG00000254333, RBM22, SMIM3, TNIP1, ENSG00000289970, ATOX1, LOC100652758, G3BP1, GALNT10, CNOT8, CYFIP2, ENSG00000253653, ENSG00000253798, ENSG00000290601,
LSM11, EBF1, HMMR, NUDCD2, MAT2B, WWC1, LCP2, STK10, LOC105377727, NEURL1B, DUSP1, LOC105377730, RPL26L1, RPL26L1-AS1, ATP6V0E1, BNIP1, ENSG00000253172, STC2, DRD1, CPLX2, KIAA1191, CLTB, FAF2, RNF44, CDHR2,
GPRIN1, SNCB, EIF4E1B, ZNF346, FGFR4, RAB24, PRELID1, MXD3, GRK6, PRR7, ENSG00000246334, PDLIM7, DDX41, TMED9, B4GALT7, N4BP3, RMND5B, HNRNPAB, ENSG00000289390, COL23A1, ZNF354A, ENSG00000290043, HNRNPH1, CANX, HMGB3P22,
SQSTM1, MRNIP, MRNIP-DT, TBC1D9B, RASGEF1C, MAPK9, MAPK9-DT, GFPT2, FLT4, LINC00847, HEIH, ZFP62, LINC01962, ENSG00000250222, ENSG00000233937, TRIM52, ENSG00000248275, EXOC2, ENSG00000271727, ENSG00000218027, GMDS, GMDS-DT, AL359852.2, LINC01600, LINC02521,
WRNIP1, SERPINB1, SERPINB9, LINC01011, NQO2, NQO2-AS1, RIPK1, ENSG00000272277, TUBB2A, ENSG00000288840, PSMG4, SLC22A23, FAM50B, PRP4K, AL138831.1, ENSG00000216307, ENSG00000237716, LYRM4-AS1, RREB1, RIOK1, CAGE1, TFAP2A-AS2, SYCP2L, ELOVL2, ELOVL2-AS1,
SMIM13, AL139807.1, HIVEP1, ENSG00000145979, ENSG00000289257, SIRT5, NOL7, ENSG00000261071, RANBP9, MCUR1, CD83, ENSG00000285639, ENSG00000271888, JARID2, JARID2-AS1, DTNBP1, MYLIP, ATXN1, FAM8A1, ENSG00000286885, ENSG00000272269, KIF13A, TPMT, KDM1B, DEK,
MBOAT1, ENSG00000227803, ALDH5A1, KIAA0319, C6orf62, ENSG00000288851, CARMIL1, LINC02980, H4C2, H3C2, H4C5, H3C9P, HCG11, LINC00240, GUSBP2, H2BC17, H2AC17, PGBD1, BAK1, ITPR3, UQCC2, LEMD2, GRM4, KRT18P9, HMGA1,
ENSG00000288879, SMIM29-AS1, SMIM29, BLTP3A, ZNF76, PPARD, RPL10A, TEAD3, FKBP5, MAPK14, BRPF3, ENSG00000246982, SRSF3, CPNE5, C6orf89, PIM1, KCNK5, DAAM2, NFYA, OARD1, FOXP4, FOXP4-AS1, TFEB, TOMM6, USP49,
BYSL, MED20, ENSG00000288721, CCND3, TAF8, UBR2, SRF, DNPH1, TTBK1, ABCC10, DLK2, VEGFA, AL136131.3, SCIRT, TMEM63B, MRPL14, SLC29A1, HSP90AB1, SLC35B2, NFKBIE, DRC5, AARS2, SUPT3H, RCAN2, RCAN2-DT,
CD2AP, ENSG00000270761, MCM3, EFHC1, PAQR8, TRAM2, TRAM2-AS1, GSTA4, RN7SK, ELOVL5, GCLC, DST, BEND6, BAG2, ENSG00000226803, LINC00680, LOC101927293, ENSG00000283352, ADGRB3, ENSG00000230910, LOC127898563, LMBRD1, COL19A1, B3GAT2, KCNQ5,
ENSG00000285844, KHDC1, ENSG00000290002, MEI4, HMGN3, SH3BGRL2, BCKDHB, TENT5A, UBE3D, DOP1A, ME1, CYB5R4, TBX18, SYNCRIP, ENSG00000271793, ZNF292, LOC124901355, ENSG00000111850, SLC35A1, RNGTT, ENSG00000289931, PNRC1, PNRC1-DT, UBE2J1, ANKRD6,
LYRM2, MDN1, MANEA, MANEA-DT, NDUFAF4, PNISR, ENSG00000228506, USP45, TSTD3P, GRIK2, HACE1, ENSG00000271099, LIN28B, LIN28B-AS1, ENSG00000290011, POPDC1, POPDC1-AS1, PREP, ENSG00000286084, PRDM1, CRYBG1, AL356859.1, CD24, MTRES1, BEND3,
ENSG00000287044, SESN1, CEP57L1, CD164, AL359711.2, SMPD2, PPIL6, MICAL1, ZBTB24, ZBTB24-DT, ENSG00000286691, WASF1, CDC40, AMD1, SLC16A10, SLC60A2, SLC60A2-DT, REV3L, TRAF3IP2-AS1, HDAC2, ENSG00000228624, DSE, TSPYL1, RWDD1, ENSG00000289304,
DCBLD1, GOPC, NUS1, ENSG00000289372, ASF1A, FAM184A, HSF2, SMPDL3A, RNF217, RNF217-AS1, TPD52L1, NCOA7, HINT3, RNF146, L3MBTL3, SAMD3, TMEM200A, MED23, ENPP3, SLC18B1, ENSG00000223586, SGK1, MYB, AHI1, AHI1-DT,
BCLAF1, LOC124901408, MAP7, MAP7-AS1, MAP3K5, PEX7, TNFAIP3, ENSG00000237499, HEBP2, ENSG00000215878, LOC124900217, REPS1, HECA, AIG1, ENSG00000229017, PLAGL1, HYMAI, STX11, EPM2A, AL023806.1, FBXO30, EPM2A-DT, SHPRH, RAB32, AL138916.1,
YAP1P1, ENSG00000273997, UST, TAB2, PPIL4, GINM1, KATNA1, ULBP3, MTHFD1L, DCPH1, RMND1, LINC02840, SCAF8, ENSG00000220347, ARID1B, LOC115308161, MIR4466, TMEM242, ENSG00000271040, ZDHHC14, AL117344.2, SNX9, SYNJ2, TMEM181, FNDC1,
FNDC1-AS1, SOD2, LPAL2, AL109933.5, LOC102724087, MAP3K4, MAP3K4-AS1, QKI, ENSG00000270419, AL627443.3, MPC1, CEP43, Z94721.1, ENSG00000272980, Z94721.3, LINC01558, AFDN, FRMD1, ENSG00000226445, WDR27, C6orf120, ENSG00000285733, PHF10, AL354892.1, TBP,
PDCD2, LOC105375118, PDGFA, PDGFA-DT, GET4, COX19, GPR146, GPER1, CHLSN, ZFAND2A, ZFAND2A-DT, INTS1, MAFK, TMEM184A, NUDT1, MRM2, ENSG00000286192, SNX8, LFNG, BRAT1, ENSG00000288792, CARD11, SDK1, AC072054.1, FOXK1,
AP5Z1, ENSG00000287541, RADIL, RNF216P1, WIPI2, TNRC18, AC092171.4, ENSG00000273084, LINC02983, ACTB, RNF216, CCZ1, AIMP2, PMS2, USP42, FAM220A, SMIM10L3, RAC1, INTS15, LOC124901582, ZNF316, C1GALT1, MIOS, ENSG00000272894, ICA1,
ENSG00000229970, ENSG00000244239, NXPH1, VWDE, ARL4A, CRPPA, HDAC9, MACC1, GIRGL, SP4, ENSG00000290069, ENSG00000105889, SNHG26, IGF2BP3, FAM221A, AC006026.3, PALS2, OSBPL3, SPMIP4, ENSG00000290106, ENSG00000288962, NFE2L3, CBX3, HNRNPA2B1, SNX10-AS1,
LINC02981, HOXA5, HOXA10, HOXA10-HOXA9, AC004080.17, MTURN, LOC105375216, ZNRF2, NOD1, CRHR2, AVL9, LSM5, KBTBD2, BBS9, RP9, BMPER, DPY19L1, ENSG00000287249, HERPUD2, HERPUD2-AS1, SEPTIN7, ENSG00000270889, MATCAP2, SFRP4, EPDR1,
TRGV11, TRGV7, AC004837.4, CDK13, ENSG00000259826, MPLKIP, SUGCT, C7orf25, STK17A, BLVRA, UBE2D4, POLR2J4, ENSG00000273432, ENSG00000290872, MIR6838, POLM, GCK, YKT6, NUDCD3, PPIA, H2AZ2, ELK1P1, ADCY1, LINC03211, C7orf57,
IKZF1, GRB10, VSTM2A, ENSG00000280890, LANCL2, VOPP1, ENSG00000223475, NIPSNAP2, SUMF2, ENSG00000213644, VN1R38P, AC073210.3, ENSG00000239985, CCT6A3P, GUSB, CRCP, ENSG00000290090, TPST1, LINC00174, LINC03011, ENSG00000177418, RABGEF1, AC027644.3, ENSG00000291153, PMS2P4,
FZD9, BAZ1B, BCL7B, VPS37D, ENSG00000225969, ABHD11, GTF2I, RCC1L, HIP1, POR, MIR4651, TMEM120A, SRRM3, YWHAG, DTX2, RSBN1L, APTR, PHTF2, TMEM60, GNAI1, ELAPOR2, DMTF1, DMTF1-AS1, TMEM243, CROT,
TP53TG1, ENSG00000273623, ENSG00000276185, SRI, AC003991.1, STEAP1, ENSG00000105793, ENSG00000280440, CDK14, AC002456.1, FZD1, MTERF1, LOC112267986, CYP51A1, CYP51A1-AS1, LRRD1, ANKIB1, KRIT1, ENSG00000285953, ENSG00000289027, GATAD1, TMBIM7P, PEX1, RBM48, FAM133B,
CASD1, PON3, ENSG00000290101, SDHAF3, ENSG00000284627, CCZ1P1, ENSG00000284707, LMTK2, BRI3, BAIAP2L1, TRRAP, ATP5MF, ATP5MF-PTCD1, ZSCAN25, ZNF3, AC073842.1, TRAPPC14, CASTOR3P, PILRA, ZCWPW1, MEPCE, ENSG00000289760, NYAP1, AC092849.3, PCOLCE-AS1,
GIGYF1, POP7, EPHB4, SRRT, PLOD3, ZNHIT1, FIS1, CUX1, ALKBH4, LRWD1, MIR5090, POLR2J, POLR2J3-UPK3BL2, POLR2J3, POLR2J2, POLR2J2-UPK3BL1, PMPCB, SLC26A5, RELN, ENSG00000228393, KMT2E, ENSG00000239569, PUS7, RINT1, CCDC71L,
PRKAR2B, BCAP29, AC004839.2, CBLL1, CBLL1-AS1, IMMP2L, TMEM168, SMIM30, ENSG00000289630, CAV1, MET, CAPZA2, ENSG00000004866, ST7-OT4, ST7-AS1, ENSG00000273571, ENSG00000273596, ENSG00000288635, TSPAN12, CPED1, FAM3C, CADPS2, WASL, WASL-DT, GPR37,
GRM8, ZNF800, ARF5, IMPDH1, HILPDA, HILPDA-AS1, ENSG00000273184, RNA5SP242, RNA5SP243, KCP, TSPAN33, AHCYL2, STRIP2, NRF1, AC078846.1, LOC105375501, ENSG00000290319, CPA1, MEST, MESTIT1, COPG2, AC234644.2, KLF14, LINC-PINT, ENSG00000236281,
BPGM, AGBL3, CYREN, AC083862.2, AC083862.3, WDR91, STRA8, NUP205, STMP1, AC091736.1, CREB3L2, TRIM24, ENSG00000234658, LUC7L2, FMC1, FMC1-LUC7L2, PARP12, KDM7A, KDM7A-DT, SLC37A3, MKRN1, ADCK2, NDUFB2, NDUFB2-AS1, MRPS33,
AGK, AGK-DT, CASP2, ENSG00000231840, FAM131B-AS2, EZH2, ENSG00000286171, AC073140.2, PDIA4, ZNF786, ZNF398, ZNF425, RN7SL521P, ZNF282, ZNF212, ZNF783, AC073314.1, ZNF777, ZNF767P, AC004877.1, ACTR3C, LRRC61, ENSG00000188707, ZNF775, AOC1,
ENSG00000289052, KCNH2, ABCB8, AC010973.1, SLC4A2, LOC128092247, AGAP3, GBX1, DRC11L, ABCF2, ABCF2-H2BK1, RHEB, PRKAG2, GALNT11, ACTR3B, ENSG00000289146, PAXIP1, PAXIP1-DT, LOC105375594, CNPY1, LMBR1, NOM1, PTPRN2, NCAPG2, ESYT2,
ENSG00000254244, AGPAT5, ENSG00000249898, ENSG00000250752, PRAG1, MFHAS1, MIR1322, MTMR9, AF131216.4, TDH-AS1, ENSG00000269954, NEIL2, FDFT1, ENSG00000284610, ENSG00000290829, LOC729732, ENSG00000284613, LONRF1, TRMT9B, DLC1, ZDHHC2, VPS37A, CNOT7, PDGFRL, PCM1,
ASAH1, ENSG00000245281, ENSG00000271654, AC025062.3, PSD3, ENSG00000250316, SH2D4A, CSGALNACT1, FHIP2B, NUDT18, REEP4, BMP1, POLR3D, MIR320A, SLC39A14, PPP3CC, PDLIM2, ENSG00000248235, C8orf58, CCAR2, LOC105379321, RHOBTB2-AS1, TNFRSF10B-AS1, LOC254896, ENSG00000284956,
TNFRSF10D, TNFRSF10A, TNFRSF10A-DT, CHMP7, R3HCC1, ENTPD4, SLC25A37, AC107373.3, DOCK5, ENSG00000287185, PPP2R2A, DPYSL2, PTK2B, CLU, EXTL3, EXTL3-AS1, DUSP4, ENSG00000285601, SARAF, AC044849.1, LEPROTL1, ENSG00000289334, PPP2CB, TEX15, AC068672.1,
NRG1, POFUT3, ZNF703, BRF2, RAB11FIP1, EIF4EBP1, TACC1, PLEKHA2, GPAT4, ENSG00000253133, AC027702.1, KAT6A, AP3M2, AC103724.3, IKBKB, IKBKB-DT, FNTA, POMK, ENSG00000215177, AC013701.2, AC064807.3, TCEA1, XKR4-AS1, LYN, RPS20,
SNORD54, ENSG00000253603, SDR16C5, BPNT2, LINC01606, LOC101929488, TOX, TOX-DT, CHD7, GGH, YTHDF3, ENSG00000270673, MTFR1, RRS1, RRS1-DT, MYBL1, SGK3, PPP1R42, CSPP1, COPS5, ENSG00000247570, TRAM1, LACTB2-AS1, MSC, MSC-AS1,
RDH10, RPL7, STAU2, GDAP1, AC103952.1, PEX2, ENSG00000288756, HEY1, LINC01607, MIR5708, FABP5, ZFAND1, RBIS, CA13, ENSG00000258256, CA2, ENSG00000253549, WWP1, WWP1-AS1, RMDN1, CPNE3, NBN, DECR1, TMEM64, LOC124906712,
C8orf88, ENSG00000275386, RAD54B, VIRMA, VIRMA-DT, DPY19L4, NDUFAF6, CCNE2, GDF6, MATN2, SPAG1, ANKRD46, ENSG00000253395, ZNF706, ENSG00000253669, AZIN1, ENSG00000289653, BAALC, ENSG00000236939, CTHRC1, SLC25A32, DCAF13, LRP12, ZFPM2, OXR1,
EBAG9, EBAG9UORF, LINC01609, EIF3H, UTP23, RAD21, RAD21-AS1, MIR3610, DSCC1, DEPTOR, ENSG00000245330, COL14A1, ZHX1, ATAD2, NTAQ1, FBXO32, TMEM65, RNF139, RNF139-DT, SQLE, SQLE-DT, MYC, CYRIB, ENSG00000253720, LOC124902026,
NDRG1, AC083843.2, ENSG00000289405, KHDRBS3, AC040914.1, CHRAC1, AGO2, ENSG00000280303, DENND3, DENND3-AS1, SLC45A4, MROH5, LOC124902031, JRK, LY6K, THEM6, LNCOC1, AC108002.1, LYNX1, LYNX1-SLURP2, GLI4, ZNF696, ENSG00000272172, RHPN1, RHPN1-AS1,
MAFA, PLEC, MIR661, SHARPIN, MAF1, WDR97, HGH1, MROH1, MIR7112, HSF1, BOP1, DGAT1, SLC52A2, FBXL6, ADCK5, CPSF1, AC233992.3, TONSL, KIFC2, SLC33A2, ZNF34, RPL8, MIR6850, ZNF517, ZNF7,
COMMD5, ZNF250, DDX11L5, DOCK8, DOCK8-AS1, KANK1, RN7SL592P, PLPP6, CDC37L1, CDC37L1-DT, AK3, AL353151.2, JAK2, RIC1, INCR1, ERMP1, PTPRD, PTPRD-DT, NFIB, SAXO1, RRAGA, DENND4C, RPS6, ENSG00000231909, CAAP1,
MOB3B, ENSG00000285103, ACO1, TZMP1, NDUFB6, CHMP5, BAG1, UBE2R2, UBE2R2-AS1, MYORG, RPP25L, ARID3C, GALT, ENSG00000258728, ENSG00000288583, AL589645.1, VCP, FANCG, PIGO, PIGO-AS1, ATOSB, RUSC2, TESK1, ENSG00000288586, LOC101926948,
CCDC107, RMRP, CREB3, TLN1, MIR6853, TMEM8B, HINT2, GLIPR2, CLTA, AL512604.3, EBLN3P, ZBTB5, TOMM5, ENSG00000256966, SLC25A51, ENSG00000255872, ALDH1B1, ENSG00000180071, ENSG00000204860, FRG1HP, ENSG00000236816, RNA5SP283, LINC01410, AL512625.3, PABIR1,
FXN, ENSG00000285130, APBA1, AL162412.1, ABHD17B, C9orf85, C9orf40, ENSG00000203321, CARNMT1, RFK, H3P32, GCNT1, PSAT1, RNU4-15P, IDNK, UBQLN1, UBQLN1-AS1, NTRK2, NAA35, GAS1RR, SPIN1, LOC124902204, CKS2, SECISBP2, ENSG00000289123,
AUH, NFIL3, ROR2, ENSG00000225511, ENSG00000290644, IARS1, BICD2, LOC101929748, ENSG00000288271, ANKRD19P, FAM120A, FAM120AOS, ENSG00000289031, PHF2, PCAT7, ENSG00000158169, ERCC6L2-AS1, ERCC6L2, HABP4, CDC14B, AL589843.1, ZNF510, ENSG00000159712, ENSG00000235494, TDRD7,
AL512590.3, TMOD1, TSTD2, NCBP1, FOXE1, PTCSC2, ANP32B, NANS, TRIM14, CORO2A, ANKS6, GALNT12, LOC124902229, AL359710.1, MSANTD3, ALDOB, ENSG00000270982, AL359182.1, ENSG00000279609, RAD23B, AL359552.1, ELP1, ABITRAM, TMEM245, EPB41L4B,
ECPAS, SUSD1, PTBP3, SNX30, SNX30-DT, ZNF883, ENSG00000291094, SLC31A2, ALAD, ZNF618, KIF12, COL27A1, TMEM268, CDK5RAP2, PHF19, RAB14, STOM, LOC102723324, DAB2IP, STRBP, CRB2, NR6A1, ENSG00000236643, OLFML2A, ARPC5L,
ENSG00000289285, SCAI, PPP6C, GAPVD1, MVB12B, ZBTB34, SLC2A8, STXBP1, TOR2A, CDK9, MIR3960, MIR2861, EEIG1, SLC25A25, ENSG00000234771, BBLN, CIZ1, DNM1, TRUB2, COQ4, SLC27A4, TMSB4XP4, CERCAM, DYNC2I2, PKN3,
ZER1, ENDOG, LRRC8A, KYAT1, MIGA2, LOC124900275, NTMT1, C9orf50, ASB6, PRRX2-AS1, C9orf78, USP20, ENSG00000224988, ENSG00000288956, NCS1, ASS1, QRFP, FIBCD1, NUP214, FAM78A, PRRC2B, POMT1, UCK1, RAPGEF1, SETX,
TSC1, GFI1B, RALGDS, ABO, SURF1, SURF2, SURF4, STKLD1, VAV2, WDR5, ENSG00000273249, RXRA, OLFM1, LINC02907, MRPS2, PIERCE1, KCNT1, CAMSAP1, ENSG00000238058, UBAC1, LINC02846, TMEM250, LOC107987142, GPSM1, DNLZ,
SNAPC4, INPP5E, EGFL7, AGPAT2, SNHG7, TMEM141, ENSG00000272896, PHPT1, ENSG00000288873, TRAF2, MIR4479, FBXW5, C8G, PTGDS, ENSG00000284341, ENSG00000148362, ABCA2, LINC02908, NPDC1, SAPCD2, DPP7, GRIN1, SSNA1, ANAPC2, TPRN,
TUBB4B, TOR4A, BX255925.1, BX255925.4, NRARP, EXD3, NOXA1, MRPL41, DPH7, ZMYND19, ARRDC1, ENSG00000283411, MT-ND3, MT-ND4, MT-CO3, MT-TG, MT-TR, MT-ND4L, STS, PUDP, MIR4767, WWC3, ARHGAP6, MSL3, ENSG00000282840,
PRPS2, GEMIN8, PIR, AP1S2, ENSG00000289237, REPS2, RAI2, SCML2, PPEF1, PHKA2, ENSG00000286724, MAP3K15, SH3KBP1, BCLAF3, SMS, SAT1, SAT1-DT, LOC127933115, CXorf58, APOO, KLHL15, EIF2S3, ZFX, ZFX-AS1, MAGEB1,
XK, SRPX, RPGR, TSPAN7, BCOR, CXorf38, MED14, ENSG00000234636, DDX3X, KDM6A, KRABD4, ZNF674-AS1, ZNF674, JADE3, NDUFB11, RBM10, SYN1, SLC38A5, TBC1D25, PIM2, KCND1, WDR45, ENSG00000280116, ENSG00000289245, MAGIX,
PLP2, PRICKLE3, PAGE1, USP27X-DT, USP27X, ENSG00000226881, FAM156A, FAM120C, ZC3H12B, ZC4H2, STARD8, NALF2, IGBP1, DLG3, TEX11, SNX12, ZMYM3, FTX, ENSG00000277922, RLIM, ZDHHC15, PGK1, ATP7A, ENSG00000248503, BTK,
RPL36A, RPL36A-HNRNPH2, GPRASP2, ARMCX5-GPRASP2, FAM199X, ENSG00000204053, TSC22D3, NCBP2L, TMEM164, AMMECR1, ALG13, DOCK11, LINC01285, SLC25A5, SLC25A5-AS1, UBE2A, SOWAHD, NKAP, ENSG00000282933, ZBTB33, GLUD2, XIAP, STAG2, ENSG00000232412, TENM1,
ENSG00000232599, LOC105373334, ELF4, ENSG00000228089, STK26, RAP2C, RAP2C-AS1, MBNL3, GPC3, LINC00629, RTL8A, ZNF75D, CT45A1, CT45A10, FGF13, ATP11C, HAPSTR2, IDS, MAGEA8, ENSG00000230899, EOLA2, EOLA2-DT, MTMR1, TREX2, HAUS7,
ENSG00000260081, CCNQ, DUSP9, PNCK, BCAP31, ABCD1, PLXNB3, IDH3G, SSR4, HCFC1-AS1, IRAK1, MIR718, MECP2, FLNA, AC245140.3, RPL10, AC245140.2, GDI1, FAM50A, GAB3, DKC1, VBP1, NOC2L, KLHL17, PLEKHN1,
HES4, AL645608.1, AL645608.5, C1orf159, LINC01342, MIR200A, MIR200B, MIR429, TTLL10, TTLL10-AS1, TNFRSF18, TNFRSF4, C1QTNF12, MIR6726, INTS11, CPTP, TAS1R3, MIR6808, CCNL2, MRPL20-AS1, ENSG00000225905, ANKRD65, TMEM278, LINC01770, VWA1,
ATAD3B, ATAD3A, TMEM240, SSU72, SSU72-AS1, MMP23B, CDK11B, FO704657.1, SLC35E2B, CDK11A, ENSG00000227775, ENSG00000290854, NADK, GNB1-DT, CFAP74, GABRD, PRKCZ, PRKCZ-DT, SKI, AL589739.1, HES5, AL139246.5, PRDM16-DT, PRDM16, MEGF6,
AL513320.1, TP73, ENSG00000227589, GFOD3P, SMIM1, AJAP1, Z98259.2, CHD5, RPL22, GPR153, HES2, AL031848.1, TNFRSF25, ZBTB48, THAP3, ENSG00000237436, VAMP3, PER3, Z98884.1, PARK7, ENSG00000229716, ENSG00000232663, SPSB1, SLC25A33, PIK3CD-AS2,
CLSTN1, CTNNBIP1, LZIC, NMNAT1, AL357140.2, RBP7, PGD, DFFA, ENSG00000272078, CASZ1, TARDBP, EXOSC10, ENSG00000230337, MTOR, UBIAD1, AL590989.1, FBXO2, FBXO44, DRAXIN, CLCN6, MTHFR, RNU5E-1, AL021155.5, KIAA2013, PLOD1,
MFN2, AL096840.2, MIIP, TNFRSF8, RPL23AP89, MIR4632, DHRS3, ENSG00000288927, LRRC38, LOC107984918, KAZN-AS1, FHAD1, EFHD2, LOC124903852, DNAJC16, AGMAT, DDI2, SLC25A34, ENSG00000237938, FBLIM1, SPEN, SPEN-AS1, HSPB7, EPHA2, ENSG00000291077,
CPLANE2, SZRD1, CROCCP3, ATP13A2, ENSG00000288636, PADI2, ARHGEF10L, IGSF21, IFFO2, MRTO4, EMC1, CAPZB, MICOS10, MICOS10-DT, ENSG00000270136, UBXN10, PLA2G2C, LINC01757, CAMK2N1, ENSG00000289402, MUL1, FAM43B, DDOST, KIF17, SH2D5,
AL663074.1, EIF4G3, AL031005.2, ECE1, NBPF3, USP48, EPHA8, EPHB2, LUZP1, TCEA3, ELOA, PITHD1, GALE, HMGCL, ENSG00000229106, IFNLR1, LINC02800, ENSG00000232298, NIPAL3, RCAN3, NCMAP, ENSG00000264443, SRRM1, ENSG00000284657, AL031432.3,
TMEM50A, LDLRAP1, SELENON, ENSG00000255054, MTFR1L, AL020996.1, AUNIP, AL033528.2, PAQR7, SLC30A2, AL391650.2, CATSPER4, ZPLD2P, SH3BGRL3, UBXN11, LIN28A, DHDDS, NUDC, TENT5B, WDTC1, ENSG00000224311, TMEM222, SYTL1, CD164L2, WASF2,
AHDC1, FGR, STX12, AL020997.2, PPP1R8, ENSG00000286433, THEMIS2, DNAJC8, ATP5IF1, ENSG00000290123, SESN2, RCC1, TRNAU1AP, SNORA44, RAB42, ENSG00000229388, AL360012.1, RNU11, OPRD1, EPB41, ENSG00000225011, LINC01778, SDC3, NKAIN1, SNRNP40,
ZCCHC17, SERINC2, TINAGL1, ENSG00000229167, HCRTR1, COL16A1, AL354919.2, TXLNA, CCDC28B, IQCC, ENSG00000224066, ENSG00000290045, MTMR9LP, HDAC1, TSSK3, FAM229A, ENSG00000254553, ZBTB8B, SYNC, S100PBP, YARS1, AL031602.2, RNF19B, AK2, AZIN2,
TRIM62, ZNF362, AL513327.1, ENSG00000233246, ZSCAN20, C1orf94, GJB3, AL121988.1, GJA4, GPR199P, ZMYM6, ZMYM1, ENSG00000271741, SFPQ, ZMYM4, TFAP2E, TFAP2E-AS1, PSMB2, C1orf216, CLSPN, AGO4, AL139286.2, COL8A2, MAP7D1, THRAP3,
MNMIP1, EVA1B, STK40, LSM10, MRPS15, GRIK3, SNIP1, GNL2, AL513220.1, EPHA10, MANEAL, YRDC, C1orf122, INPP5B, HSPA5P1, AL354702.2, AKIRIN1, BMP8A, AL035404.2, NT5C1A, HPCAL4, LOC130932201, LINC02811, TRIT1, MFSD2A,
CAP1, COL9A2, ZFP69B, ZFP69B-DT, EXO5, ENSG00000238287, KCNQ4, CITED4, CTPS1, SCMH1, SCMH1-DT, AC093151.8, HIVEP3, RIMKLA, ZMYND12, PPCS, PPIH, C1orf50, ENSG00000283580, TMEM269, ERMAP, SVBP, ENSG00000233708, SLC2A1, SLC2A1-DT,
AL139289.3, CDC20, CDC20-DT, MED8, SZT2, HYI, HYI-AS1, PTPRF, ST3GAL3, ENSG00000236200, DPH2, ATP6V0B, ENSG00000285649, B4GALT2, ERI3, RNF220, TMEM53, ARMH1, KIF2C, RPS8, AL592166.1, SNORD55, SNORD46, PTCH2, UROD,
HECTD3, HPDL, AKR1A1, NASP, ENSG00000289407, CCDC17, KLHL27, MAST2, POMGNT1, LURAP1, FAAH, DMBX1, TMEM275, EFCAB14, AL135960.1, TAL1, STIL, FOXE3, ATP6V0E1P4, LINC01738, AL691459.1, SPATA6, AGBL4, ELAVL4, DMRTA2,
AL049637.2, FAF1, RNF11, TTC39A-AS1, OSBPL9, NRDC, KTI12, AL445685.1, ENSG00000285839, TXNDC12, CC2D1B, AL513218.2, GPX7, SHISAL2A, COA7, ECHDC2, ENSG00000230953, SCP2, PODN, CZIB, CZIB-DT, MAGOH, MAGOH-DT, LRP8, ENSG00000225675,
SLC25A3P1, DMRTB1, GLIS1, MRPL37, CYB5R5, ACOT11, TTC4, PARS2, TTC22, TMEM61, LOC105378736, PCSK9, PLPP3, DAB1, TACSTD2, MYSM1, JUN, LOC101926907, ENSG00000290013, LINC02777, HSD52, FGGY, NFIA, ENSG00000223920, PATJ,
ENSG00000271200, FOXD3, FOXD3-AS1, ALG6, PGM1, ROR1, CACHD1, LINC01359, LEPR, SGIP1, DNAI4, ENSG00000289394, SLC35D1, IL12RB2, SERBP1, ENSG00000238139, GNG12, GNG12-AS1, ENSG00000234383, LRRC7, LRRC40, SRSF11, AL353771.1, ANKRD13C, ANKRD13C-DT,
PTGER3, NEGR1, AL513166.1, LRRIQ3, FPGT, FPGT-TNNI3K, LHX8, ACADM, ENSG00000230863, ST6GALNAC3, ST6GALNAC5, AK5, ZZZ3, USP33, MIGA1, RNA5SP21, NEXN, NEXN-AS1, GIPC2, ADGRL2, TTLL7, PRKACB, ENSG00000271576, SAMD13, SPATA1,
GNG5, CTBS, ENSG00000284882, SSX2IP, LPAR3, MCOLN2, MCOLN3, BCL10, ENSG00000223653, DDAH1, ZNHIT6, ODF2L, ENSG00000224466, HS2ST1, SELENOF, LMO4, ENSG00000286758, GTF2B, KYAT3, RBMXL1, LRRC8B, AL596214.1, LRRC8D, ENSG00000272931, ZNF326,
ENSG00000228175, BARHL2, AC092805.1, LINC02788, ZNF644, ENSG00000241318, EPHX4, ENSG00000289483, BTBD8, RPAP2, GLMN, EVI5, MTF2, DR1, ENSG00000223745, FNBP1L, ARHGAP29, ARHGAP29-AS1, ABCD3, AC118469.2, F3, ENSG00000288736, SLC44A3, SLC44A3-AS1, CNN3,
ENSG00000235501, TLCD4-RWDD3, PTBP2, DPYD, SNX7, ENSG00000280040, PLPPR4, AGL, SLC35A3, AC118553.1, ENSG00000283761, SLC71A1, ENSG00000288826, ENSG00000225169, EXTL2, SLC30A7, PRMT6, NTNG1, ENSG00000289612, VAV3, VAV3-AS1, SLC25A24, AL359258.2, ENSG00000280186, HENMT1,
AL160171.1, PRPF38B, ENSG00000290126, CLCC1, WDR47, TAF13, ELAPOR1, SARS1, CELSR2, PSMA5, SYPL2, AMIGO1, GNAI3, ENSG00000290117, AMPD2, GNAT2, ENSG00000228703, GSTM1, GSTM3, CSF1, STRIP1, LOC105378895, ALX3, SLC6A17, LAMTOR5,
KCNA3, CEPT1, DRAM2, DENND2D, WDR77, ATP5PB, RAP1A, INKA2, INKA2-AS1, KCND3, LINC01750, ST7L, CAPZA1, LINC01356, ENSG00000224167, PHTF1, RSBN1, AL137856.1, OLFML3, SYT6, TRIM33, DENND2C, NRAS, CSDE1, SIKE1,
TSPAN2, NGF, ENSG00000232185, VANGL1, SLC22A15, ATP1A1, ATP1A1-AS1, ENSG00000177173, IGSF3, NEFHP1, PTGFRN, AL157904.1, MAN1A2, WDR3, GDAP2, TBX15, PHGDH, ZNF697, REG4, NOTCH2P1, NBPF8, RNVU1-4, EMBP1, AL592494.2, ENSG00000290735,
NBPF15, LINC01145, ENSG00000223612, NBPF20, PIAS3, LIX1L, AC243547.2, NBPF12, ACP6, GPHRB, NBPF9, ENSG00000286185, NOTCH2NLC, LOC124904411, H2AC20, H2BC21, VPS45, ENSG00000285184, APH1A, C1orf54, FALEC, ADAMTSL4-AS2, ENSG00000203804, ARNT, SETDB1,
CERS2, MINDY1, C1orf56, MLLT11, AL592424.1, SEMA6C, ENSG00000289288, TIPE2, PI4KB, AL391069.3, AL391069.1, POGZ, CGN, TUFT1, AL365436.2, SNX27, CELF3, C2CD4D, THEM4, S100A10, AL450992.1, S100A11, ENSG00000183586, S100A2, S100A14,
NPR1, SLC27A3, CRTC2, SLC39A1, MIR6737, AL358472.4, CREB3L4, AL358472.3, UBAP2L, LTAP1, TDRD10, SHE, CHRNB2, LOC107985206, KCNN3, EFNA4, EFNA4-EFNA3, EFNA3, EFNA1, SLC50A1, MTX1, ENTREP3, HCN3, ASH1L, MSTO1,
ASH1L-AS1, AL353807.2, RIT1, MIR6738, PMF1, PMF1-BGLAP, TMEM79, SMG5, GLMP, TSACC, CCT3, RHBG, AL139130.1, MIR9-1HG, MEF2D, IQGAP3, NAXE, BCAN, AL590666.3, METTL25B, ISG20L2, HDGF, PRCC, INSRR, PEAR1,
ARHGEF11, KIRREL1, CD1D, ENSG00000227295, AIM2, CADM3, DUSP23, SNHG28, LOC124904434, CFAP45, MIR4259, ENSG00000287040, PIGM, KCNJ10, IGSF8, PEA15, DCAF8, DCAF8-DT, VANGL2, USF1, ENSG00000289121, KLHDC9, PFDN2, NIT1, USP21,
AL590714.1, B4GALT3, NDUFS2, PCP4L1, SDHC, HSPA6, OLFML2B, ENSG00000254706, UHMK1, MGST3, ENSG00000224358, TADA1, AL359962.3, RCSD1, AL031733.2, MPZL1, Z99943.1, ENSG00000250762, SFT2D2, ATP1B1, SLC19A2, Z99572.1, PRRX1, FMO4, PRRC2C,
ENSG00000233328, METTL13, DNM3, ANKRD45, ENSG00000285777, DARS2, CENPL, ZBTB37, GAS5, RC3H1, RC3H1-DT, ENSG00000181101, TNR, COP1, ENSG00000236021, RASAL2, RASAL2-AS1, SNORA63, TOR3A, ABL2, ENSG00000224620, NPHS2, RNU5F-2P, TDRD5, FAM163A,
TOR1AIP2, TOR1AIP1, AL353708.3, CEP350, AL353708.1, LHX4, ENSG00000230124, KIAA1614, KIAA1614-AS1, STX6, GLUL, RGS16, LINC01686, NPL, ENSG00000224040, SHCBP1L, SMG7-AS1, SMG7, TSEN15, C1orf21, C1orf21-DT, ENSG00000285847, ENSG00000286378, EDEM3, SWT1,
TRMT1L, PTGS2, ENSG00000273129, AL713866.1, AL138927.1, RO60, UCHL5, ASPM, ZBTB41, ENSG00000290127, DENND1B, C1orf53, ENSG00000229220, ZNF281, KIF14, DDX59, DDX59-AS1, CAMSAP2, GPR25, KIF21B, AL358473.1, ENSG00000286600, LAD1, AC119427.1, PHLDA3,
NAV1, SHISA4, ELF3, ENSG00000234678, GPR37L1, ARL8A, PPP1R12B, SYT2, KDM5B, ENSG00000228288, AC098934.4, ACTG1P25, ENSG00000291234, RABIF, ENSG00000231547, TMEM183A, ENSG00000288925, BTG2, BTG2-DT, ATP2B4, ZC3H11A, ZBED6, SOX13, AL592146.2, ETNK2,
ENSG00000226330, MDM4, LRRN2, CNTN2, LEMD1, LEMD1-DT, BLACAT1, CDK18, SLC60A1, SLC45A3, RAB29, AC119673.1, SLC41A1, ENSG00000286619, AVPR1B, AVPR1B-DT, IKBKE, RASSF5, EIF2D, MAPKAPK2, IL20, ENSG00000271680, CR1, ENSG00000236911, CR1L,
CD46P1, CD34, ENSG00000284237, PLXNA2, ENSG00000224540, G0S2, C1orf74, IRF6, ENSG00000289700, SYT14, SERTAD4, ENSG00000203706, HHAT, TRAF5, LINC00467, ENSG00000287033, SNX25P1, NEK2, NEK2-DT, PPP2R5A, LINC02608, AC092803.4, NSL1, TATDN3, FLVCR1,
FLVCR1-DT, VASH2, ANGEL2, PROX1-AS1, AC011700.1, PROX1, PTPN14, KCNK2, AL450990.1, ESRRG, TGFB2, ENSG00000232480, LYPLAL1, LYPLAL1-DT, RAB3GAP2, MARK1, MTARC2, MTARC1, ENSG00000286231, AL513314.1, MIA3, BROX, AIDA, DISP1, LOC124904522,
CCDC185, CAPN2, SEPTIN7P13, ENSG00000291068, FBXO28, CNIH4, CNIH3, CNIH3-AS2, DNAH14, LBR, PYCR2, ENSG00000255835, SDE2, ENSG00000289341, ENSG00000272562, LINC01703, ENSG00000270598, ACBD3, ENSG00000223282, STUM, ITPKB, COQ8A, RNA5SP77, ZNF678, LOC105373289
